Organism: Mus musculus
Source: Alliance of Genome Resources disease annotations
Further genes annotated only to more specific terms: 440
Evidence codes: IEA electronic annotation

Associated genes (81):
- Akr1b1 (aldo-keto reductase family 1 member B): implicated via orthology, IEA based on Akr1b1 (Rno)
- Phf11c (PHD finger protein 11C): implicated via orthology, IEA based on PHF11 (Hsa)
- Gstm2 (glutathione S-transferase, mu 2): implicated via orthology, IEA based on GSTM1 (Hsa)
- H2-Q1 (histocompatibility 2, Q region locus 1): implicated via orthology, IEA based on RT1-A1 (Rno)
- Ins2 (insulin II): implicated via orthology, IEA based on INS (Hsa)
- Gstp2 (glutathione S-transferase, pi 2): implicated via orthology, IEA based on GSTP1 (Hsa)
- Ace (angiotensin I converting enzyme): implicated via orthology, IEA based on ACE (Hsa)
- Lta (lymphotoxin A): implicated via orthology, IEA based on LTA (Hsa)
- Gstm6 (glutathione S-transferase, mu 6): implicated via orthology, IEA based on GSTM1 (Hsa)
- Cdhr3 (cadherin-related family member 3): implicated via orthology, IEA based on CDHR3 (Hsa)
- Cxcr3 (C-X-C motif chemokine receptor 3): implicated via orthology, IEA based on Cxcr3 (Rno)
- Phf11 (PHD finger protein 11): implicated via orthology, IEA based on PHF11 (Hsa)
- Ltc4s (leukotriene C4 synthase): implicated via orthology, IEA based on LTC4S (Hsa)
- Ptgs2 (prostaglandin-endoperoxide synthase 2): implicated via orthology, IEA based on Ptgs2 (Rno)
- Tap1 (transporter 1, ATP-binding cassette, sub-family B (MDR/TAP)): implicated via orthology, IEA based on TAP1 (Hsa)
- H2-Aa (histocompatibility 2, class II antigen A, alpha): implicated via orthology, IEA based on HLA-DQA1 (Hsa); IEA based on HLA-DQA1 (Hsa), RT1-Ba (Rno)
- Ifngr1 (interferon gamma receptor 1): marker via orthology, IEA based on IFNGR1 (Hsa)
- Arhgap28 (Rho GTPase activating protein 28): implicated via orthology, IEA based on ARHGAP28 (Hsa)
- H2-Q2 (histocompatibility 2, Q region locus 2): implicated via orthology, IEA based on RT1-A1 (Rno)
- Btk (Bruton agammaglobulinemia tyrosine kinase): implicated via orthology, IEA based on Btk (Rno)
- Ms4a2 (membrane-spanning 4-domains, subfamily A, member 2): implicated via orthology, IEA based on MS4A2 (Hsa)
- Ptprd (protein tyrosine phosphatase receptor type D): implicated via orthology, IEA based on PTPRD (Hsa)
- Egfr (epidermal growth factor receptor): implicated via orthology, IEA based on EGFR (Hsa)
- H2-Q7 (histocompatibility 2, Q region locus 7): implicated via orthology, IEA based on RT1-A1 (Rno)
- Ccr1 (C-C motif chemokine receptor 1): implicated via orthology, IEA based on CCR1 (Hsa)
- Cma1 (chymase 1, mast cell): marker via orthology, IEA based on CMA1 (Hsa)
- Selp (selectin, platelet): implicated via orthology, IEA based on SELP (Hsa)
- Kif3a (kinesin family member 3A): implicated via orthology, IEA based on KIF3A (Hsa)
- Il17a (interleukin 17A): implicated via orthology, IEA based on Il17a (Rno)
- Dennd1b (DENN domain containing 1B): implicated via orthology, IEA based on DENND1B (Hsa)
- Adrb1 (adrenergic receptor, beta 1): implicated via orthology, IEA based on Adrb1 (Rno)
- Ptgs1 (prostaglandin-endoperoxide synthase 1): implicated via orthology, IEA based on Ptgs1 (Rno)
- Chit1 (chitinase 1): implicated via orthology, IEA based on CHIT1 (Hsa)
- Ccl2 (C-C motif chemokine ligand 2): marker via orthology, IEA based on Ccl2 (Rno)
- H2-Eb1 (histocompatibility 2, class II antigen E beta): implicated via orthology, IEA based on HLA-DRB1 (Hsa)
- Col6a5 (collagen, type VI, alpha 5): implicated via orthology, IEA based on COL6A5 (Hsa)
- Xpc (xeroderma pigmentosum, complementation group C): implicated via orthology, IEA based on XPC (Hsa)
- Arg1 (arginase, liver): implicated via orthology, IEA based on ARG1 (Hsa)
- Vcam1 (vascular cell adhesion molecule 1): implicated via orthology, IEA based on Vcam1 (Rno)
- Dhodh (dihydroorotate dehydrogenase): implicated via orthology, IEA based on Dhodh (Rno)
- Cysltr1 (cysteinyl leukotriene receptor 1): implicated via orthology, IEA based on CYSLTR1 (Hsa)
- Il13 (interleukin 13): implicated via orthology, IEA based on IL13 (Hsa)
- Nos2 (nitric oxide synthase 2, inducible): implicated via orthology, IEA based on NOS2 (Hsa)
- Phf11a (PHD finger protein 11A): implicated via orthology, IEA based on PHF11 (Hsa)
- Il4 (interleukin 4): marker via orthology, IEA based on IL4 (Hsa)
- H2-Eb2 (histocompatibility 2, class II antigen E beta2): implicated via orthology, IEA based on HLA-DRB1 (Hsa)
- Fcgr3 (Fc receptor, IgG, low affinity III): implicated via orthology, IEA based on FCGR2A (Hsa)
- H2-Q10 (histocompatibility 2, Q region locus 10): implicated via orthology, IEA based on RT1-A1 (Rno)
- Cd14 (CD14 antigen): implicated via orthology, IEA based on CD14 (Hsa)
- Ins1 (insulin I): implicated via orthology, IEA based on INS (Hsa)
- Gstm3 (glutathione S-transferase, mu 3): implicated via orthology, IEA based on GSTM1 (Hsa)
- Phf11d (PHD finger protein 11D): implicated via orthology, IEA based on PHF11 (Hsa)
- Tlr4 (toll-like receptor 4): implicated via orthology, IEA based on TLR4 (Hsa)
- Mif (macrophage migration inhibitory factor (glycosylation-inhibiting factor)): implicated via orthology, IEA based on MIF (Hsa)
- Ctss (cathepsin S): implicated via orthology, IEA based on CTSS (Hsa)
- Rora (RAR-related orphan receptor alpha): implicated via orthology, IEA based on RORA (Hsa)
- H2-Q4 (histocompatibility 2, Q region locus 4): implicated via orthology, IEA based on RT1-A1 (Rno)
- H2-Q8 (histocompatibility 2, Q region locus 8): implicated via orthology, IEA based on RT1-A1 (Rno)
- Fcgr2b (Fc receptor, IgG, low affinity IIb): implicated via orthology, IEA based on FCGR2A (Hsa)
- Gata3 (GATA binding protein 3): marker via orthology, IEA based on Gata3 (Rno)
- Gstp3 (glutathione S-transferase pi 3): implicated via orthology, IEA based on GSTP1 (Hsa)
- Icam1 (intercellular adhesion molecule 1): marker via orthology, IEA based on ICAM1 (Hsa)
- H2-Ea (histocompatibility 2, class II antigen E alpha): implicated via orthology, IEA based on HLA-DRA (Hsa)
- Fcgr4 (Fc receptor, IgG, low affinity IV): implicated via orthology, IEA based on FCGR3A (Hsa)
- Gstp1 (glutathione S-transferase, pi 1): implicated via orthology, IEA based on GSTP1 (Hsa)
- Hp (haptoglobin): implicated via orthology, IEA based on HP (Hsa)
- Rcbtb1 (regulator of chromosome condensation (RCC1) and BTB (POZ) domain containing protein 1): implicated via orthology, IEA based on RCBTB1 (Hsa)
- H2-Ab1 (histocompatibility 2, class II antigen A, beta 1): implicated via orthology, IEA based on HLA-DQB1 (Hsa), RT1-Bb (Rno); IEA based on HLA-DQB1 (Hsa)
- Ccl5 (C-C motif chemokine ligand 5): marker via orthology, IEA based on Ccl5 (Rno)
- H2-Q6 (histocompatibility 2, Q region locus 6): implicated via orthology, IEA based on RT1-A1 (Rno)
- Cabs1 (calcium binding protein, spermatid specific 1): implicated via orthology, IEA based on CABS1 (Hsa)
- Gstm1 (glutathione S-transferase, mu 1): implicated via orthology, IEA based on GSTM1 (Hsa)
- Ccl11 (C-C motif chemokine ligand 11): marker via orthology, IEA based on Ccl11 (Rno)
- Spink5 (serine peptidase inhibitor, Kazal type 5): implicated via orthology, IEA based on SPINK5 (Hsa)
- Ccr1l1 (C-C motif chemokine receptor 1 like 1): implicated via orthology, IEA based on CCR1 (Hsa)
- Npsr1 (neuropeptide S receptor 1): implicated via orthology, IEA based on NPSR1 (Hsa)
- Phf11b (PHD finger protein 11B): implicated via orthology, IEA based on PHF11 (Hsa)
- Il21 (interleukin 21): marker via orthology, IEA based on IL21 (Hsa)
- Fgf2 (fibroblast growth factor 2): implicated via orthology, IEA based on FGF2 (Hsa)
- Agt (angiotensinogen): implicated via orthology, IEA based on AGT (Hsa) | marker via orthology, IEA based on AGT (Hsa)
- Arg2 (arginase type II): implicated via orthology, IEA based on ARG2 (Hsa)

Disease: allergic disease
An immune system disease that is an exaggerated immune response to allergens, such as insect venom, dust mites, pollen, pet dander, drugs or some foods.
Identifier: DOID:1205
Synonyms: allergic hypersensitivity disease; allergic reaction; allergic reactions; allergies; allergy; atopy
Parent terms: is a immune system disease
Child terms with annotated genes: erythema multiforme (28); drug allergy (69); gastrointestinal allergy (3); latex allergy (3); Sweet syndrome (3); extrinsic asthma (52); pleural tuberculosis (12); aspergillosis (43); hypersensitivity reaction type III disease (23); Delayed Hypersensitivity (117); Immediate Hypersensitivity (481); Environmental Illness (5)
